GO term: cell cortex
Species: Macaca mulatta
Database: Gene Ontology annotations
Description: The region of a cell that lies just beneath the plasma membrane and often, but not always, contains a network of actin filaments and associated proteins.
Identifier: GO:0005938
Parent terms: is a cytoplasm; part of cell periphery
Child terms with annotated genes: exocyst (15); septin ring (11); cortical cytoskeleton (89); septin complex (13); cortical endoplasmic reticulum (4); cell cortex region (25)
Aspect: cellular component
Evidence codes: IBA biological aspect of ancestor; IEA electronic annotation

Genes annotated directly (6):
- FRMPD1 (FERM and PDZ domain containing 1): colocalizes with, IBA; IEA
- GAB1 (GRB2 associated binding protein 1): is active in, IEA
- GRB2 (growth factor receptor bound protein 2): is active in, IEA
- INSC (INSC spindle orientation adaptor protein): located in, IEA | colocalizes with, IEA
- IQGAP1 (IQ motif containing GTPase activating protein 1): located in, IEA | is active in, IBA
- PARD3 (par-3 family cell polarity regulator): located in, IEA | is active in, IBA

Genes annotated directly: located in, IEA (106):
ACTR1A, ADD3, AGTRAP, AKAP13, AKT2, ANLN, ARF6, ARFIP2, ASTN2, AXIN1, BFSP1, BFSP2, C2CD5, CD302, CEP85, CNKSR1, COBL, COBLL1, CORO1A, CRIP2, CTNNB1, CTSZ, CTTN, CTTNBP2, DBN1,
DBNL, DCTN1, DCTN4, DST, EPB41, EPB41L2, EPS8, FAM110A, FER, FGA, FGB, FGF1, FGFR2, FMN2, FNBP1, FNBP1L, GAD1, GIPC1, GNAI1, GRM7, HIP1R, HMCN1, HMCN2, ILK, ITCH,
ITPR2, KANK1, KCNC3, KDF1, KHDC3L, KIF21A, LASP1, LOC718510, LY75, MARCKS, MELK, MKLN1, MPP7, MYH10, MYH11, MYH9, MYL12B, MYO10, MYO1C, MYO1D, MYO7A, NEBL, NEDD4, NEDD9, NLRP7,
NRBP1, NUCLEOLIN, NUMA1, PAFAH1B1, PFN1, PHLDB2, PPFIA1, PPFIBP1, PRKCZ, PRKD1, PSEN1, PTK2, PTK2B, PXN, RASAL3, RHOA, RIC8A, RIC8B, RYR1, SNAP25, SNCA, SPINK5, SPTA1, SPTAN1, SPTB,
SPTBN2, STOX1, TRAF6, TRIP10, TSC1, UBE2D4

Genes annotated directly: is active in, IBA | located in, IEA (7):
- ACTR2 (actin related protein 2)
- PARD6B (par-6 family cell polarity regulator beta)
- SPIRE2 (spire type actin nucleation factor 2)
- FAM110C (family with sequence similarity 110 member C)
- ERMN (ermin)
- GPSM2 (G protein signaling modulator 2)
- CYTIP (cytohesin 1 interacting protein)

Genes annotated directly: is active in, IBA (18):
- AFDN (afadin, adherens junction formation factor)
- CLIP1 (CAP-Gly domain containing linker protein 1)
- CLIP2 (CAP-Gly domain containing linker protein 2)
- CLIP3 (CAP-Gly domain containing linker protein 3)
- CLIP4 (CAP-Gly domain containing linker protein family member 4)
- DYNC1H1 (dynein cytoplasmic 1 heavy chain 1)
- ECT2 (epithelial cell transforming 2)
- GPSM1 (G protein signaling modulator 1)
- IQGAP2 (IQ motif containing GTPase activating protein 2)
- IQGAP3 (IQ motif containing GTPase activating protein 3)
- KIAA1614 (KIAA1614)
- NLRP5 (NLR family pyrin domain containing 5)
- PARD3B (par-3 family cell polarity regulator beta)
- PARD6A (par-6 family cell polarity regulator alpha)
- PARD6G (par-6 family cell polarity regulator gamma)
- PFN4 (profilin family member 4)
- SPIRE1 (spire type actin nucleation factor 1)
- TBCB (tubulin folding cofactor B)

Further genes annotated to more specific terms (118):
ACTN1 ACTN2 ACTN3 ACTN4 ARHGAP19 ARPC5L ASPH BSN C2CD2L CAP1 CAPZA1 CAPZA2 CAPZA3 CAPZB CDC45 CDH1 CDH2 CIB2 CLASP1 CLASP2 COTL1 CTBP2 DLC1 DLG4 DMTN
DSTN EMD EPB42 ERC1 ERC2 EXOC1 EXOC2 EXOC3 EXOC3L1 EXOC3L2 EXOC3L4 EXOC4 EXOC5 EXOC6 EXOC6B EXOC7 EXOC8 FCHSD1 FLOT1 GSN HCLS1 HIP1 KNCN KRT19 LANCL2
LLGL1 LLGL2 MAEA MAPRE1 MED28 MISP MLPH MPP1 MTSS2 MYADM MYO1A MYO5B MYRIP NF2 NOS2 PCLO PHLDB1 PJVK PKD2 PLEKHH2 PLS1 PPFIA3 PPP1R9A PPP1R9B PRKCB
RAPGEF3 RDX RIMBP2 RIMS1 RIMS2 RIMS3 RTKN SAMD14 SAPCD2 SELE SEPTIN10 SEPTIN11 SEPTIN12 SEPTIN14 SEPTIN2 SEPTIN3 SEPTIN4 SEPTIN5 SEPTIN6 SEPTIN7 SEPTIN8 SEPTIN9 SH3BP1 SHROOM1 SHROOM2
SHROOM3 SHROOM4 SLC2A1 SLC4A1 SNX9 SPTBN1 SPTBN4 SPTBN5 STIMATE TBC1D10B TCHP TMC2 TMOD1 TNFAIP2 TRPC4 VCL WASL WDR1
